GO term: poly(U)-specific exoribonuclease activity, producing 3' uridine cyclic phosphate ends
Species: Gallus gallus
Database: Gene Ontology annotations
Description: Catalysis of the reaction: a 3'-end uridylyl-uridine-RNA = a 3'-end 2',3'-cyclophospho-uridine-RNA + uridine.
Identifier: GO:1990838
Parent terms: is a 3'-5'-RNA exonuclease activity
Aspect: molecular function
Evidence codes: IBA biological aspect of ancestor; IEA electronic annotation

Genes annotated directly (1):
- USB1 (U6 snRNA biogenesis 1): enables, IBA; IEA
